N-acyltransferase activity
Homo sapiens, miEAA, miRPathDB GO Molecular function mature

microRNAs (2):
hsa-miR-342-5p, hsa-miR-571
